Organism: Homo sapiens
Source: miEAA, miRPathDB GO Biological process mature

microRNAs (5):
hsa-miR-92a-1-5p, hsa-miR-877-3p, hsa-miR-378a-3p, hsa-miR-1-3p, hsa-miR-24-3p

microRNA set: termination of RNA polymerase II transcription
